Set: Liver Chro seq down genes
Species: Homo sapiens
Database: Enrichr library Enrichr Users Contributed Lists 2020
Set type: gene lists contributed by users
Resource: https://maayanlab.cloud/Enrichr

Genes (22):
- APOA4 (apolipoprotein A4)
- ESPNL (espin like)
- TMEM266 (transmembrane protein 266)
- TNNT2 (troponin T2, cardiac type)
- HSPA1B (heat shock protein family A (Hsp70) member 1B)
- SQLE (squalene epoxidase)
- ZDHHC11 (zDHHC palmitoyltransferase 11)
- MROH6 (maestro heat like repeat family member 6)
- NDUFAF3 (NADH:ubiquinone oxidoreductase complex assembly factor 3)
- HSP90AB3P (heat shock protein 90 alpha family class B member 3, pseudogene)
- NPNT (nephronectin)
- ZDHHC11B (zDHHC palmitoyltransferase 11B (putative))
- CD163 (CD163 molecule)
- DNTT (DNA nucleotidylexotransferase)
- HSPE1 (heat shock protein family E (Hsp10) member 1)
- SLC22A3 (solute carrier family 22 member 3)
- ADAM2 (ADAM metallopeptidase domain 2)
- HSP90AB1 (heat shock protein 90 alpha family class B member 1)
- KYNU (kynureninase)
- NOXRED1 (NADP dependent oxidoreductase domain containing 1)
- CFTR (CF transmembrane conductance regulator)
- HSPH1 (heat shock protein family H (Hsp110) member 1)
